Transcription factor: PRDM15 (PR/SET domain 15)
Species: Homo sapiens
Database: ChEA3 tissue library, endocrine glands
Content: genes co-expressed with the factor in samples of this tissue

Co-expressed genes (300):
CICP27, C14orf39, FBXO43, RP11-624J6.2, GTF2IP13, ZC2HC1C, CIAO3, YWHAQP5, RP11-648O15.1, GFAP, AC016712.1, RPSAP44, CLLU1, GNG4, DNAI7, PRDX2P1, CALM2P2, PTAFR, GSTO2, SALL4, TMC1, IZUMO2, ERMN, IARS2P1, GRM1,
CTB-50E14.5, KRT1, KCNN1, RP11-175B9.2, C1orf105, LIPC, CPS1, HNRNPA1P8, RP11-887P2.3, ZNF280C, RHD, RBMY2FP, PCDHB16, RADX, CEP135, AQP6, PFN1P1, CELF5, CHST5, CRX, UBXN2A, STX2, GMPR, MRPL12, MAPDA,
RP11-570G20.1, EIF1AY, PIPOX, FAH, BCAS4, SANBR, HAUS1, LLNLF-176F2.1, ZUP1, SLC25A26, TMEM11, FAM184B, BPNT1, RP11-430H12.2, CTD-2575K13.6, MEFV, GOLGA8R, BLVRB, AL513523.1, AL513523.2, MTND1P10, RP11-344N17.12, RP11-126O22.1, ZNF971P, CTD-2561J22.1,
KLHDC1, SMPD3, ZNF347, BOLA2B, RP11-366M4.15, SPATA21, PPP2R3B, RP11-34P13.16, SLC25A18, ZMYND8, AC002075.4, ATP6V0CP3, RP11-478C6.1, YBX1P6, CTD-2542C24.2, HNRNPA1P42, DDX55, IGHVII-20-3, AAMDC, RD3, SLC6A11, MITD1, ICOSLG, BTG3, RP11-544M22.13,
EEF1A1P14, MIXL1, TCEA1P2, KIR3DX1, CELP, SLC2A1, CNEP1R1, MXI1, SMYD4, RP11-297L17.6, BOLA2, TKFC, LRRC37A, RP11-100N21.1, LYPD4, FBXO4, CCDC197, SLC6A16, BMPR1B, RTKN2, HEMGN, DISP3, F2RL3, C3orf70, SNCA,
DACT3, SLC36A2, ZNF90, YBX1P10, CENPL, C1orf167, RP11-52B19.10, INGX, SLC27A5, RPSAP54, MTND4P35, CASP14, CNOT10, CENPI, FTH1P21, CELF4, GFOD2, RPF2, RPS14P8, RP11-599B13.6, CASTOR3P, DCUN1D1, KLHL35, FTH1P5, PAM16,
RP11-291L22.9, MCRIP1, WDR83OS, RUVBL1, GADD45GIP1, SLX1B, IQCC, MPP1, CACNA1A, FAM47E, FBXO7, HBBP1, GRK4, CHP2, ZNF286A, SULT1C4, ATAD3C, RP11-64C12.3, PANO1, STRADB, PRKN, SLITRK2, RPL21P134, CHRNB4, RP11-29O13.1,
THAP2, FNBP1P1, CLEC1A, DNAJC5B, C15orf40, PIGC, THRB, GLB1L, GDPGP1, C1orf50, BAHD1, ZNF667, ZNF675, WDR17, MAEL, C16orf95, ZSCAN12, TRIM52, MTA2, SIAH2, AHI1, BACH2, PLA2G4C, SLC4A8, SLC25A39,
GPR85, LUZP4, H2AC1, EFNA5, QRSL1, IGHVII-23-1, TAF7, CMB9-22P13.1, POLR2G, GPLD1, SPAG7, MAP4K2, ZRSR2, CEP76, TPM4P1, RP11-226E21.4, RP11-290O12.1, GABRA2, RP11-257K9.8, JSRP1, FECH, KIF19, SDHAF4, MYO15A, TRIP13,
RNF125, AC104389.1, KRT18P59, PRAME, POLR1C, ZDHHC24, SOHLH2, FAM133A, ADH4, DNAJC19, OTC, SINHCAFP3, PRRT3, QTRT2, RPS6KA6, RP11-93O17.2, DUX4L19, MRPS11, PIAS2, NCR1, DSG3, RP11-462B18.1, RP11-113I24.1, RP11-43P5.1, ARHGEF10,
CC2D2A, NUGGC, AC019109.1, LPAR4, ZNF713, GYPC, STRN3, ANGPT4, SCIN, TAF1A, CDC20B, RPL12P4, SEPTIN7P2, ZNF587B, RP11-34P1.1, AMD1P4, KIN, DNAL1, RP11-483G21.3, C2orf81, BNIP3P28, SLC35E2A, EIF5AL1, SCAPER, PPARGC1B,
MORN3, FBXO47, PLEKHA3, GALR1, ZNF483, DOC2A, FHIT, BRCA1, HMGN2P46, LILRA5, FBXO36, CCL22, PLEKHJ1, SELENOK, GPM6B, LRRC37A9P, CCR6, RILPL1, PGAM1P5, DNAH3, ATP5F1EP2, ANKRD1, ZNF785, ARHGEF26, MORC2
